Disease: Charcot-Marie-Tooth disease axonal type 2K
Species: Rattus norvegicus
Database: Alliance of Genome Resources disease annotations
Description: A Charcot-Marie-Tooth disease type 2 that has material basis in homozygous or compound heterozygous mutation in the GDAP1 gene on chromosome 8q.
Identifier: DOID:0110167
Synonyms: ARCMT2K; autosomal recessive axonal Charcot-Marie-Tooth disease disease type 2K; autosomal recessive axonal CMT4C4; autosomal recessive Charcot-Marie-Tooth disease with hoarseness; Charcot-Marie-Tooth disease, autosomal dominant, type 2K; Charcot-Marie-Tooth disease, axonal, autosomal recessive, Type 2K
Parent terms: is a Charcot-Marie-Tooth disease type 2; is a autosomal dominant disease; is a autosomal recessive disease
Evidence codes: IEA electronic annotation

Associated genes (2):
- Gdap1 (ganglioside-induced differentiation-associated-protein 1): implicated via orthology, IEA based on GDAP1 (Hsa), Gdap1 (Mmu)
- Jph1 (junctophilin 1): implicated via orthology, IEA based on JPH1 (Hsa)
